GO term: 2-oxoglutaramate amidase activity
Species: Rattus norvegicus
Database: Gene Ontology annotations
Description: Catalysis of the reaction: 2-oxoglutaramate + H2O = 2-oxoglutarate + NH3.
Identifier: GO:0106008
Parent terms: is a omega-amidase activity
Aspect: molecular function
Evidence codes: EXP inferred from experiment; IEA electronic annotation; ISO sequence orthology

Genes annotated directly (1):
- Nit2 (nitrilase family, member 2): enables, EXP PMID:19595734; IEA; ISO
